Organism: Homo sapiens
Source: Harmonizome dataset GO Biological Process Annotations
Set type: biological process
Association: gene-biological process associations from curated gene annotations
Measurement: association by literature curation

Genes (9):
DNAJC24, DPH1, DPH2, DPH3, DPH5, DPH6, DPH7, EEF2, HIF1AN

Set: peptidyl-histidine modification
The modification of peptidyl-histidine. (Gene Ontology, GO_0018202)
Link: http://amigo.geneontology.org/amigo/term/GO:0018202
